Compound: PD226030
Species: Homo sapiens
Database: Probes & Drugs

Targets (5):
- AMPC: biochemical pActivity 5.4
- FTL (ferritin light chain): biochemical pActivity 4.85
- NPC1 (NPC intracellular cholesterol transporter 1): biochemical pActivity 5.6
- RAB9A (RAB9A, member RAS oncogene family): biochemical pActivity 5.4
- RORC (RAR related orphan receptor C): biochemical pActivity 6.45
